Abnormal Cortical Gyration
Homo sapiens, Rat Genome Database disease ontology annotations

Identifier: DOID:9005501
Parent terms: is a complex cortical dysplasia with other brain malformations
Evidence codes: IAGP association of genotype and phenotype

Genes annotated directly (11):
- ASPM (assembly factor for spindle microtubules): IAGP from ClinVar PMID:19028728
- SNW1 (SNW domain containing 1): IAGP from ClinVar PMID:25741868
- DCX (doublecortin): IAGP from ClinVar PMID:11175293; IAGP from ClinVar PMID:18414213
- MLLT1 (MLLT1 super elongation complex subunit): IAGP from ClinVar
- MTOR (mechanistic target of rapamycin kinase): IAGP from ClinVar PMID:25741868
- ADGRV1 (adhesion G protein-coupled receptor V1): IAGP from ClinVar PMID:25741868
- ACTB (actin beta): IAGP from ClinVar PMID:22366544
- TUBA1A (tubulin alpha 1a): IAGP from ClinVar PMID:25741868
- PAFAH1B1 (platelet activating factor acetylhydrolase 1b regulatory subunit 1): IAGP from ClinVar PMID:25741868
- PPFIA3 (PPFI scaffold protein A3): IAGP from ClinVar
- STAG2 (STAG2 cohesin complex component): IAGP from ClinVar PMID:25741868
